microRNA set: NONMMUG038790
Species: Mus musculus
Database: miEAA, NPInter mature

microRNAs (8):
mmu-miR-142a-3p, mmu-miR-320-3p, mmu-miR-340-5p, mmu-miR-425-5p, mmu-miR-489-3p, mmu-miR-497a-5p, mmu-miR-532-5p, mmu-miR-7220-3p
